negative regulation of filamentous growth of a population of unicellular organisms
Candida dubliniensis CD36, Gene Ontology annotations

Any process that stops, prevents or reduces the frequency, rate or extent of filamentous growth of a population of unicellular organisms.

Identifier: GO:1900429
Synonyms: down regulation of filamentous growth of a population of unicellular organisms; down-regulation of filamentous growth of a population of unicellular organisms; downregulation of filamentous growth of a population of unicellular organisms
Parent terms: is a negative regulation of filamentous growth; is a regulation of filamentous growth of a population of unicellular organisms
Regulates: negatively regulates filamentous growth of a population of unicellular organisms
Aspect: biological process
Evidence codes: IMP mutant phenotype

Genes annotated directly (1):
- NRG1 (Nrg1p): acts upstream of or within, IMP PMID:17927699
